# caki2

Organism: Homo sapiens
Source: Harmonizome dataset GeneRIF Biological Term Annotations
Set type: biological term
Association: gene-biological term associations from literature-supported statements describing functions of genes
Measurement: association by literature curation

Genes (9):
ADAM10, CD44, CRABP2, JAK1, LEP, MAPK1, MAPK3, MMP9, STAT3
